Compound: hydralazine
Species: Homo sapiens
Database: DSigDB
Evidence: ChEMBL activity

Targets (12):
- THPO (thrombopoietin): Potency 39.8 nM
- SMN1; SMN2: Potency 3981.1 nM
- CYP2D6 (cytochrome P450 family 2 subfamily D member 6 (gene/pseudogene))
- EHMT2 (euchromatic histone lysine methyltransferase 2): Potency 7943.3 nM
- NPC1 (NPC intracellular cholesterol transporter 1): Potency 2592.9 nM
- CYP2C19 (cytochrome P450 family 2 subfamily C member 19)
- CYP2C9 (cytochrome P450 family 2 subfamily C member 9)
- PKM (pyruvate kinase M1/2): Potency 7943.3 nM
- CYP1A2 (cytochrome P450 family 1 subfamily A member 2): AC50 1000.0 nM
- ATAD5 (ATPase family AAA domain containing 5): Potency 819.6 nM
- CYP3A4 (cytochrome P450 family 3 subfamily A member 4)
- RAB9A (RAB9A, member RAS oncogene family): Potency 2310.9 nM
